BL1862 (NRIP1)
Homo sapiens, Harmonizome dataset NURSA Protein Complexes

Set type: protein complex
Association: protein-protein complex associations by identification of protein in complex recovered using IP-MS
Measurement: protein complex by immuno-precipitation followed by mass spectrometry

Genes (300):
ACTB, ACTC1, ACTL6A, ACTR1A, AHCY, AHSA1, ALDOA, ANLN, ANXA1, ANXA2, ANXA7, AP3S1, API5, ARCN1, ARFGAP3, ARHGEF2, ATG3, ATR, BACC1, BHLHE40, CACYBP, CAD, CALML5, CASP14, CCAR2,
CCT2, CCT6A, CCT7, CCT8, CDC42EP4, CDKN2AIP, CDSN, CHD4, CKAP5, CLASP2, CLIC1, CNN2, CNOT1, CNOT10, CNOT9, COPZ1, COQ8A, CPSF6, CSE1L, CSTA, DCD, DDIT4, DDX17, DDX19A, DDX39A,
DDX3X, DDX3Y, DDX46, DDX5, DDX50, DDX52, DHX9, DIAPH3, DIDO1, DNAJA1, DNM2, DSG1, DSP, DYM, EEF1A1, EEF1A2, EEF1D, EEF1G, EEF2, EFTUD2, EIF2S1, EIF3E, EIF4A1, EIF4A2, EIF4A3,
EIF4G1, EIF6, ELAVL1, ENO1, EPRS1, FABP5, FAM50B, FASN, FEN1, FIP1L1, FLG2, FLYWCH2, FTH1, FUBP1, FUBP3, GAPDH, GATAD2A, GATAD2B, GBE1, GCN1, GMDS, GPI, GTF2I, GTF3C1, GTF3C5,
H1-1, H1-10, HCFC1, HDGF, HLTF, HMGB1, HNRNPA1, HNRNPA2B1, HNRNPAB, HNRNPC, HNRNPD, HNRNPF, HNRNPH2, HNRNPH3, HNRNPK, HNRNPL, HNRNPM, HNRNPU, HRNR, HSP90AA1, HSP90AB1, HSP90B1, HSPA1B, HSPA1L, HSPA5,
HSPA6, HSPA8, HSPA9, HSPB1, HSPD1, ILF2, INTS1, JUP, KHDRBS1, KIF23, KPNB1, LDHA, LDHB, LMNA, LMNB1, LMO7, LOC100130283, LOC100132686, LYZ, MAD1L1, MAGED2, MAP2K2, MARS1, MATR3, MOB1A,
MTA2, MYH14, MYH3, MYH9, NACA, NAT10, NDRG1, NEFM, NELFB, NIBAN2, NPM1, NUDC, NUDT21, NUMA1, ORC4, ORC6, PARP1, PCBP1, PCBP2, PDCD10, PDCD6, PDCD6IP, PDXDC1, PEBP1, PGK1,
PHGDH, PLEC, PLIN3, PNO1, POLDIP3, POLR3F, PPP1CC, PPP1R21, PRDX1, PRDX2, PRPF19, PRPF8, PSAT1, PSMC5, PSMC6, PSME3, PTBP1, PTBP2, PTPN9, PUF60, RAB2A, RAB33B, RACGAP1, RAD21, RAN,
RANGAP1, RBM14, RBM17, RBM25, RBM39, RBMXL1, RCN1, RFC2, RFC3, RFC4, RFC5, RIC8A, RNH1, RPA2, RPL10, RPL10A, RPL11, RPL13, RPL13A, RPL15, RPL18, RPL19, RPL21, RPL23A, RPL3,
RPL4, RPL6, RPL7, RPL7A, RPL8, RPLP0, RPS2, RPS27A, RPS3, RPS4X, RPS4Y1, RPS6, RPS7, RPS8, RRM2, RRN3, RUVBL1, RUVBL2, S100A7, SAR1A, SAR1B, SEPTIN10, SEPTIN2, SEPTIN6, SEPTIN7,
SEPTIN9, SET, SF3B1, SFPQ, SMARCB1, SND1, SNRNP200, SNRPA, SNRPA1, SPTAN1, STAT3, SYMPK, TAF10, TAGLN2, TAGLN3, TALDO1, TARDBP, TCOF1, THOC1, THOC2, THOC3, THOC5, THOC6, THOC7, TKT,
TLN1, TMPO, TPI1, TRIP13, TTK, TUBA1B, TUBA3E, TUBA4A, TUBB, U2AF1, U2AF2, UBA1, USO1, VCP, VIM, WTAP, XPO1, XPO4, XRCC6, YBX1, YKT6, YWHAE, YWHAG, YWHAQ, YWHAZ
